# Cor pulmonale

Organism: Mus musculus
Source: Alliance of Genome Resources disease annotations
Evidence codes: IEA electronic annotation

A congestive heart failure that involves a failure of the right side of the heart and is characterized by an enlargement of the right ventricle of the heart as a response to increased resistance or high blood pressure in the lungs.

Associated genes (4):
- Ager (advanced glycosylation end product-specific receptor): marker via orthology, IEA based on AGER (Hsa)
- Cx3cl1 (C-X3-C motif chemokine ligand 1): implicated via orthology, IEA based on CX3CL1 (Hsa)
- Il27 (interleukin 27): marker via orthology, IEA based on IL27 (Hsa)
- Tnf (tumor necrosis factor): marker via orthology, IEA based on TNF (Hsa)

Further genes annotated to more specific terms (22):
- Adora2a (adenosine A2a receptor)
- Atp13a3 (ATPase type 13A3)
- Bmpr2 (bone morphogenetic protein receptor type 2)
- Capns1 (calpain, small subunit 1)
- Cav1 (caveolin 1, caveolae protein)
- Fbxo32 (F-box protein 32)
- Fgfr2 (fibroblast growth factor receptor 2)
- Id1 (inhibitor of DNA binding 1, HLH protein)
- Il6 (interleukin 6)
- Kcnk3 (potassium channel, subfamily K, member 3)
- Mfn1 (mitofusin 1)
- Mfn2 (mitofusin 2)
- Mir23a (microRNA 23a)
- Pparg (peroxisome proliferator activated receptor gamma)
- Ptgis (prostaglandin I2 (prostacyclin) synthase)
- Ryr1 (ryanodine receptor 1, skeletal muscle)
- Slc6a4 (solute carrier family 6 (neurotransmitter transporter, serotonin), member 4)
- Smad9 (SMAD family member 9)
- Sox17 (SRY (sex determining region Y)-box 17)
- Tnfsf4 (tumor necrosis factor (ligand) superfamily, member 4)
- Trim63 (tripartite motif-containing 63)
- Vip (vasoactive intestinal polypeptide)

Identifier: DOID:8515
Synonyms: cardiopulmonary disease; pulmonary heart disease
Parent terms: is a congestive heart failure
Child terms with annotated genes: chronic pulmonary heart disease (22)
